# regulation of microtubule-based process

Organism: Xenopus tropicalis
Source: Gene Ontology annotations
Aspect: biological process
Evidence codes: IBA biological aspect of ancestor

Any process that modulates the frequency, rate or extent of any cellular process that depends upon or alters the microtubule cytoskeleton.

Genes annotated directly (1):
- macf1 (microtubule actin crosslinking factor 1): involved in, IBA

Further genes annotated to more specific terms (80):
alms1, ankrd53, apc, apc2, atat1, bicd1, bicd2, bicd2l, bmerb1, bora, borcs5, c7h10orf90, camsap1, camsap2, camsap3, ccnf, cdk2ap2, cdk5rap2, cep120, cep131, cep295, cep70, cep76, cfap20, cfap206,
cfap298, cfap69, ckap2, clasp1, clip1, cyb5d1, drc1, drc2, drg1, fsd1, gas2l1, gas2l2, gsk3a, gsk3b, herc1, inpp5j, itf54, map1a, map1b, map1s, map2, map4, map6, mapre1, mapre2,
mapre3, mapt, mid1, nat9, npm1, plk4, ppp1r35, rae1, rcc1, rock2, rpgr, saxo6, senp6, ska1, ska3, slain1, slain2, spast, spice1, stmn1, stmn2, stmn3, stmn4, stmnd1, tacr1,
tacr3, tbcd, tpr, tpx2, wdr62

Identifier: GO:0032886
Parent terms: is a regulation of cellular process
Regulates: regulates microtubule-based process
Child terms with annotated genes: regulation of centrosome cycle (15); regulation of microtubule-based movement (14); regulation of microtubule cytoskeleton organization (52)
